INTS6-AS1 (Homo sapiens): relations recorded in curated interaction databases

INTS6-AS1 interacts with TRIM25 (BioGRID) [PMID 29117863].